Organism: Homo sapiens
Source: Enrichr library Rummagene transcription factors
Set type: gene sets mined from supplementary tables of open-access papers
Resource: https://rummagene.com/

Genes (15):
- MAP6D1 (MAP6 domain containing 1)
- RASAL3 (RAS protein activator like 3)
- MARCHF4 (membrane associated ring-CH-type finger 4)
- CEMIP (cell migration inducing hyaluronidase 1)
- RFXAP (regulatory factor X associated protein)
- POPDC3 (popeye domain cAMP effector 3)
- SERPINB7 (serpin family B member 7)
- H2AJ (H2A.J histone)
- ENTPD3 (ectonucleoside triphosphate diphosphohydrolase 3)
- MOCOS (molybdenum cofactor sulfurase)
- AIF1 (allograft inflammatory factor 1)
- HCN4 (hyperpolarization activated cyclic nucleotide gated potassium channel 4)
- MAMLD1 (mastermind like domain containing 1)
- MARCHF3 (membrane associated ring-CH-type finger 3)
- RHBDL2 (rhomboid like 2)

Gene list: PMC8481886-Table 2.xlsx-A Subsets-Common MSC AF MSC MSC
Study: PMC8481886
